GO term: regulation of meiotic nuclear division
Species: Saccharomyces cerevisiae S288C
Database: Gene Ontology annotations
Description: Any process that modulates the frequency, rate or extent of meiotic nuclear division, the process in which the nucleus of a diploid cell divides twice forming four haploid cells, one or more of which usually function as gametes.
Identifier: GO:0040020
Parent terms: is a regulation of cell cycle process; is a regulation of meiotic cell cycle; is a regulation of nuclear division
Regulates: regulates meiotic nuclear division
Child terms with annotated genes: negative regulation of meiotic nuclear division (24); positive regulation of meiotic nuclear division (6); regulation of meiosis I (5)
Aspect: biological process
Evidence codes: IEA electronic annotation; IMP mutant phenotype

Genes annotated directly (7):
- CDC20 (ubiquitin-protein transferase activating protein CDC20): involved in, IMP PMID:10855492
- IME1 (transcription factor IME1): involved in, IMP PMID:24269006; IMP PMID:8205723
- IME2 (protein kinase IME2): involved in, IMP PMID:9003314
- RCK1 (putative serine/threonine protein kinase RCK1): involved in, IMP PMID:10778743; IEA
- RCK2 (serine/threonine protein kinase RCK2): involved in, IMP PMID:10778743; IEA
- SWE1 (tyrosine protein kinase SWE1): involved in, IMP PMID:10619027
- UME1 (Ume1p): involved in, IMP PMID:9234739

Further genes annotated to more specific terms (29):
- CDC7 (serine/threonine protein kinase CDC7)
- CLB1 (B-type cyclin CLB1)
- CPR1 (peptidylprolyl isomerase CPR1)
- DBF4 (protein serine/threonine kinase activating protein DBF4)
- DDC1 (Ddc1p)
- DOT1 (histone methyltransferase DOT1)
- FPR3 (peptidylprolyl isomerase FPR3)
- HOP1 (Hop1p)
- HOS2 (histone deacetylase HOS2)
- HOS4 (Hos4p)
- HST1 (histone deacetylase HST1)
- KRE28 (Kre28p)
- MEK1 (serine/threonine protein kinase MEK1)
- PCH2 (Pch2p)
- PPH3 (phosphoprotein phosphatase PP4 catalytic subunit PPH3)
- PSY2 (Psy2p)
- PSY4 (Psy4p)
- RED1 (Red1p)
- RME1 (Rme1p)
- RPD3 (histone deacetylase RPD3)
- SET2 (histone methyltransferase SET2)
- SET3 (histone-binding protein SET3)
- SIF2 (Sif2p)
- SNF3 (glucose sensor)
- SNT1 (Snt1p)
- SUM1 (Sum1p)
- SWI6 (transcriptional regulator SWI6)
- UFD2 (ubiquitin-ubiquitin ligase UFD2)
- ZIP1 (Zip1p)
